Relations of Homo sapiens GNB1L in curated interaction databases, through Pathway Commons

GNB1L interacts with AAR2 (BioGRID) [PMID 28515276]; ANKRD39 (BioGRID) [PMID 33961781]; ASPRV1 (IntAct/BioGRID) [PMID 28514442, 33961781]; BCAR1 (BioGRID) [PMID 33001583]; BEX4 (BioGRID) [PMID 33961781]; BIRC3 (BioGRID) [PMID 30948266]; C19orf25 (BioGRID) [PMID 33961781]; CCNF (BioGRID) [PMID 36114006]; CCT2 (BioGRID) [PMID 33961781]; CCT3 (IntAct/BioGRID) [PMID 28514442, 33961781]; CCT7 (IntAct/BioGRID) [PMID 28514442, 33961781]; CD6 (BioGRID) [PMID 33961781]; CNPY2 (IntAct/BioGRID) [PMID 28514442, 33961781]; CUL3 (BioGRID) [PMID 35563538]; DDRGK1 (BioGRID) [PMID 32807901]; DLX6 (BioGRID) [PMID 33961781]; DNAJB9 (BioGRID) [PMID 33957083]; DNAJC10 (BioGRID) [PMID 33957083]; EBP (HPRD) [PMID 15268862]; EFTUD2 (BioGRID) [PMID 28515276]; EGLN3 (BioGRID) [PMID 26972000]; EIF1AD (BioGRID) [PMID 33961781]; EVA1B (BioGRID) [PMID 33961781]; GAS2L1 (IntAct/BioGRID) [PMID 26186194, 28514442, 33961781]; GATD1 (IntAct/BioGRID) [PMID 28514442, 33961781].
GNB1L interacts with GSTM3 (IntAct/BioGRID) [PMID 26186194, 28514442]; HNF4A (BIND) [PMID 14988562]; HNRNPH1 (BioGRID) [PMID 26760575]; HSPA2 (BioGRID) [PMID 33961781]; HSPA5 (BioGRID) [PMID 33957083]; HSPA8 (BioGRID) [PMID 33957083]; JUN (IntAct) [PMID 25609649]; KCNJ5 (IntAct/BioGRID) [PMID 28514442, 33961781]; KIF14 (BioGRID) [PMID 31586073]; MAX (BIND) [PMID 12808131]; MT1F (BioGRID) [PMID 33961781]; MTMR14 (BioGRID) [PMID 27432908]; MTOR (HPRD) [PMID 15268862]; MTPN (BioGRID) [PMID 33961781]; MYC (BIND) [PMID 12808131]; NMRAL1 (BioGRID) [PMID 31796584]; PAGE1 (BioGRID) [PMID 33961781]; PIH1D1 (BioGRID) [PMID 28515276]; PLEKHA4 (BioGRID) [PMID 31091453]; PLEKHJ1 (BioGRID) [PMID 33961781]; POLE3 (BioGRID) [PMID 33961781]; PRKN (BioGRID) [PMID 35256949]; PRMT1 (BioGRID) [PMID 34728620]; RABGGTB (IntAct/BioGRID) [PMID 26186194, 28514442, 33961781]; RCN1 (BioGRID) [PMID 26186194].
GNB1L interacts with RNF181 (BioGRID) [PMID 33961781]; RNF7 (BioGRID) [PMID 33961781]; TAF1 (BIND) [PMID 12808131]; TEAD4 (BioGRID) [PMID 26186194]; TEKT2 (IntAct/BioGRID) [PMID 26186194, 28514442, 33961781]; TMEM132A (IntAct/BioGRID) [PMID 26496610]; TRIM25 (BioGRID) [PMID 29117863]; VCAM1 (IntAct) [PMID 22623428].